Organism: Mus musculus
Source: ChIP-Atlas target genes
Method: ChIP-seq peaks within 1 kb of the transcription start site, averaged over public experiments; at most 1,000 genes are listed

Genes ranked by mean peak score (60):
- Asmt (acetylserotonin O-methyltransferase)
- Oasl1 (2'-5' oligoadenylate synthetase-like 1)
- Vmn2r4 (vomeronasal 2, receptor 4)
- Tas2r134 (taste receptor, type 2, member 134)
- Sspn (sarcospan)
- Lrp6 (low density lipoprotein receptor-related protein 6)
- Speer4f2 (spermatogenesis associated glutamate (E)-rich protein 4f2)
- Speer4f1 (spermatogenesis associated glutamate (E)-rich protein 4F1)
- Tatdn3 (TatD DNase domain containing 3)
- Nsl1 (NSL1, MIS12 kinetochore complex component)
- Zfat (zinc finger and AT hook domain containing)
- Spata31e2 (spermatogenesis associated 31 subfamily E member 2)
- Tmem267 (transmembrane protein 267)
- Sfi1 (Sfi1 homolog, spindle assembly associated (yeast))
- Dux (double homeobox)
- Anp32e (acidic nuclear phosphoprotein 32 family member E)
- Bacc1 (BPTF associated chromatin complex component 1)
- Mtg1 (mitochondrial ribosome-associated GTPase 1)
- Gosr1 (golgi SNAP receptor complex member 1)
- Gtf3c3 (general transcription factor IIIC, polypeptide 3)
- Zfp11 (zinc finger protein 11)
- Agk (acylglycerol kinase)
- Dync2i2 (dynein 2 intermediate chain 2)
- Prdm9 (PR domain containing 9)
- Epc1 (enhancer of polycomb homolog 1)
- Gm21680 (predicted gene, 21680)
- Pbld2 (phenazine biosynthesis-like protein domain containing 2)
- Hnrnph3 (heterogeneous nuclear ribonucleoprotein H3)
- Rbbp5 (retinoblastoma binding protein 5, histone lysine methyltransferase complex subunit)
- Ndufc2 (NADH:ubiquinone oxidoreductase subunit C2)
- Eef1ece2 (Eef1akmt4-endothelin converting enzyme 2 readthrough)
- Eef1akmt4 (EEF1A lysine methyltransferase 4)
- Atp2c1 (ATPase, Ca++-sequestering)
- Alg3 (ALG3 alpha-1,3- mannosyltransferase)
- Aar2 (AAR2 splicing factor homolog)
- Ssbp1 (single-stranded DNA binding protein 1)
- Nnt (nicotinamide nucleotide transhydrogenase)
- Champ1 (chromosome alignment maintaining phosphoprotein 1)
- Psmg3 (proteasome (prosome, macropain) assembly chaperone 3)
- Gtf3c5 (general transcription factor IIIC, polypeptide 5)
- Acp2 (acid phosphatase 2, lysosomal)
- Tefm (transcription elongation factor, mitochondrial)
- Taf6 (TATA-box binding protein associated factor 6)
- Lrriq3 (leucine-rich repeats and IQ motif containing 3)
- Fpgt (fucose-1-phosphate guanylyltransferase)
- Cnpy4 (canopy FGF signaling regulator 4)
- Nelfa (negative elongation factor complex member A, Whsc2)
- Gemin7 (gem nuclear organelle associated protein 7)
- Fra10ac1 (FRA10A associated CGG repeat 1)
- Pigq (phosphatidylinositol glycan anchor biosynthesis, class Q)
- Srek1ip1 (splicing regulatory glutamine/lysine-rich protein 1interacting protein 1)
- Cwc27 (CWC27 spliceosome-associated protein)
- Mtbp (MDM2 binding protein)
- Mrpl13 (mitochondrial ribosomal protein L13)
- Supt7l (SPT7-like, STAGA complex gamma subunit)
- Slc4a1ap (solute carrier family 4 (anion exchanger), member 1, adaptor protein)
- Ccdc91 (coiled-coil domain containing 91)
- Cstf2t (cleavage stimulation factor, 3' pre-RNA subunit 2, tau)
- Rpl28 (ribosomal protein L28)
- Arl6ip4 (ADP-ribosylation factor-like 6 interacting protein 4)

Factor: Naca (nascent polypeptide-associated complex alpha polypeptide)
